glycolipid floppase activity
Homo sapiens, Gene Ontology annotations

Catalysis of the movement of a glycolipid from the cytosolic to the exoplasmic leaflet of a membrane, using energy from the hydrolysis of ATP.

Identifier: GO:0034202
Synonyms: glycolipid floppase activity (cytosolic to exoplasmic leaflet)
Parent terms: is a floppase activity
Aspect: molecular function
Evidence codes: IDA direct assay; TAS traceable author statement

Genes annotated directly (1):
- RFT1 (RFT1 glycolipid translocator homolog): enables, IDA (part of glycolipid translocation) PMID:38886340; TAS
